abnormality of the hair
Homo sapiens, Harmonizome dataset GWASdb SNP-Phenotype Associations

An abnormality of the hair. (Human Phenotype Ontology, HP_0001595)

Link: http://jjwanglab.org/gwasdb/gwasdb2/gwasdb2/go_trait/HP:0001595
Set type: phenotype
Association: gene-phenotype associations by manual GWAS curation
Measurement: genetic association by data aggregation from genome-wide association and other genetic association studies

Genes (92):
MC1R, HERC2, IRF4, TCHH, CDK10, FANCA, OCA2, AR, AFG3L1P, EDA2R, DPEP1, CCDST, SPATA33, ZNF276, FRAS1, THADA, OPHN1, WNT10A, SPIRE2, TPCN2, HEPH, EPAS1, TSHR, PRDM7, ANKRD11,
CHMP1A, DEF8, DBNDD1, SLC45A2, CDK5RAP1, EXOC2, SPATA2L, CPNE7, SPG7, HDAC9, IL2RA, TUBB3, CIROZ, TSBP1, SPPL2C, DRC4, SLC14A2, SLC16A12, SLC24A4, ZNF778, MAPT, MAPT-AS1, CENPBD1P, KANSL1, LOC100288310,
CRHR1, MALRD1, STX17, KIRREL3, ITK, ST8SIA5, NTM, APOLD1, ST3GAL3, CPVL, MICA, MUCL3, IQSEC3, ZNF217, OPCML, ALPK1, BTNL2, ZNF407, EHMT2, ACOX1, STARD13, UNC5C, THSD4, DCBLD1, MBNL2,
FNDC3B, SERPINB8, ST3GAL1, AFG2A, ALAD, ACAP2, CSMD1, PHLDB2, ZBTB16, ITSN2, EPB41L4A, TMEM215, SGK1, THRB, LGALS14, ZNF677, UBE2E2
